FAD transmembrane transport
Sus scrofa, Gene Ontology annotations

The process in which flavin-adenine dinucleotide (FAD) is transported across a membrane. FAD forms the coenzyme of the prosthetic group of various flavoprotein oxidoreductase enzymes, in which it functions as an electron acceptor by being reversibly converted to its reduced form.

Identifier: GO:0035350
Synonyms: FAD membrane transport
Parent terms: is a FAD transport; is a nucleotide transmembrane transport
Child terms with annotated genes: mitochondrial FAD transmembrane transport (1)
Aspect: biological process
Evidence codes: IEA electronic annotation

Genes annotated directly (1):
- SLC25A17 (solute carrier family 25 member 17): involved in, IEA

Further genes annotated to more specific terms (1):
SLC25A32
